GO term: ITP metabolic process
Species: Gallus gallus
Database: Gene Ontology annotations
Description: The chemical reactions and pathways involving ITP, inosine triphosphate.
Identifier: GO:0046041
Synonyms: ITP metabolism
Parent terms: is a nucleoside triphosphate metabolic process; is a purine ribonucleotide metabolic process; is a purine ribonucleoside triphosphate metabolic process
Aspect: biological process
Evidence codes: IEA electronic annotation

Genes annotated directly (1):
- AK3 (adenylate kinase 3): involved in, IEA
